# increased diameter of radius

Organism: Mus musculus
Source: Mouse Genome Informatics, Mammalian Phenotype annotations of single-gene genotypes

increased width of the cross-sectional distance that extends from one lateral edge of the radius, through its center and to the opposite lateral edge

Genes whose perturbation gives this phenotype (5):
- Fgf9 (fibroblast growth factor 9): Fgf9<Eks>/Fgf9<Eks> PMID:12140681
- Gli3 (GLI-Kruppel family member GLI3): Gli3<Xt-J>/Gli3<Xt-J> PMID:9006072
- Hoxa11 (homeobox A11): Hoxa11<tm1Mrc>/Hoxa11<tm1Mrc> PMID:12217321
- Pkdcc (protein kinase domain containing, cytoplasmic): Pkdcc<tm1.1Mask>/Pkdcc<tm1.1Mask> PMID:19465597
- Col2a1 (collagen, type II, alpha 1): Col2a1<mc13>/Col2a1<mc13> PMID:25541700

Identifier: MP:0008161
Synonyms: increased outer diameter of radius; increased periosteal diameter of radius; thick radius
Parent terms: is a abnormal radius morphology; is a increased diameter of long bones
